Organism: Macaca mulatta
Source: Gene Ontology annotations
Aspect: cellular component
Evidence codes: IBA biological aspect of ancestor; IEA electronic annotation

Genes annotated directly (1):
- TIMM10B (translocase of inner mitochondrial membrane 10B): part of, IBA; IEA

Genes annotated directly: part of, IEA (5):
- TIMM13 (translocase of inner mitochondrial membrane 13)
- TIMM8B (translocase of inner mitochondrial membrane 8 homolog B)
- TIMM9 (translocase of inner mitochondrial membrane 9)
- TIMM8A (translocase of inner mitochondrial membrane 8A)
- TIMM10 (translocase of inner mitochondrial membrane 10)

GO term: mitochondrial intermembrane space chaperone complex
mitochondrial protein-containing complex localised in the mitochondrial inner membrane space that chaperones proteins to the TIM22 complex for insertion into the mitochondrial inner membrane.
Identifier: GO:0042719
Synonyms: small TIM complex
Parent terms: is a mitochondrial protein-containing complex; part of mitochondrial intermembrane space
